# abolished catalase activity

Organism: Schizosaccharomyces pombe
Source: PomBase single-locus phenotype annotations

A molecular function phenotype in which catalase activity is absent.

Genes whose perturbation gives this phenotype (1):
- ctt1 (catalase A): ctt1delta (deletion, Enzyme assay data) PMID:10380645

Identifier: FYPO:0001105
Synonyms: catalase activity abolished
Parent terms: is a abolished catalytic activity; is a abnormal catalase activity
